# ornithine decarboxylase activity (GO:0004586)

Organism: Homo sapiens
Source: miEAA, GO Annotations indirect mature

microRNAs (41):
- hsa-miR-100-5p
- hsa-miR-124-5p
- hsa-miR-151a-3p
- hsa-miR-15a-5p
- hsa-miR-17-5p
- hsa-miR-186-5p
- hsa-miR-192-3p
- hsa-miR-192-5p
- hsa-miR-193b-3p
- hsa-miR-19a-3p
- hsa-miR-19b-3p
- hsa-miR-2110
- hsa-miR-2116-5p
- hsa-miR-218-5p
- hsa-miR-22-5p
- hsa-miR-297
- hsa-miR-30a-5p
- hsa-miR-30b-5p
- hsa-miR-30c-5p
- hsa-miR-30d-5p
- hsa-miR-30e-5p
- hsa-miR-3149
- hsa-miR-324-3p
- hsa-miR-379-3p
- hsa-miR-380-3p
- hsa-miR-411-3p
- hsa-miR-4271
- hsa-miR-433-3p
- hsa-miR-4423-5p
- hsa-miR-4495
- hsa-miR-4506
- hsa-miR-4677-5p
- hsa-miR-4725-3p
- hsa-miR-567
- hsa-miR-578
- hsa-miR-633
- hsa-miR-643
- hsa-miR-6501-5p
- hsa-miR-675-3p
- hsa-miR-6780b-5p
- hsa-miR-744-3p
